GO term: glutamate-cysteine ligase activity
Species: Arabidopsis thaliana
Database: Gene Ontology annotations
Description: Catalysis of the reaction: L-cysteine + L-glutamate + ATP = L-gamma-glutamyl-L-cysteine + ADP + 2 H+ + phosphate.
Identifier: GO:0004357
Parent terms: is a acid-amino acid ligase activity
Aspect: molecular function
Evidence codes: IDA direct assay; IEA electronic annotation; IMP mutant phenotype

Genes annotated directly (1):
- GSH1 (glutamate-cysteine ligase): enables, IDA PMID:15180996; IMP PMID:17144898; IMP PMID:9807829; IEA
